olfactory tubercle, left
Homo sapiens, Harmonizome dataset Allen Brain Atlas Adult Human Brain Tissue Gene Expression Profiles

Set type: tissue
Association: gene-tissue associations by differential expression of gene across tissues
Measurement: gene expression by microarray

High expression (806):
RPL27A WFS1 KIF22 H1-9P SOHLH2 TRAIP SMARCD3 CXCL14 CCDC196 KCNJ1 FBLN5 CDO1 COL1A1 PRSS35 FBXL21P NPPB UTP25 MYL6B PDYN SBSN RD3 KLHL35 TMEM272 MEIOB SEZ6
NNAT MACROD2 IGSF22 SUN3 MAJIN THRA SIPA1L1 PSMG4 PLB1 DCLK3 DRAXIN BATF3 SOX1 C1QTNF4 DPP7 ANKRD30BL DLX6-AS1 MEIS2 OSBPL8 DLX5 DCX C8orf44 TMEM158 RPF1 ERBB4
HTR1D SEMA5B S100Z CDK17 KLF5 NPNT IGF2BP3 ADK DNPH1 PABPC1L TRIML2 DHRS4 DHRS4L2 PDIA5 DRD1 BLCAP RPRML ANKRD36BP1 METTL26 ANKMY2 VWDE ARHGAP6 PTPRO RNF32-DT TMEM254
CANX PBX1 LOC729722 TRIM71 ITFG1 PCDHB5 TOR3A EIF4A1 SYNPR CALHM6 PPM1N RBM12B-AS1 UCHL3 KDM5B JAG1 SETDB2 WDHD1 DOCK11 CCDC169 DYDC2 L3MBTL3 PCDH11X NAA38 PTGDR PDGFC
DHRS4L1 PIWIL4 CT45A1 GTF2H5 PTER ADRA2C WNT2B BCL2L10 EIPR1 TMEM45A LOC642929 ZNF473CR LINC00239 TBC1D32 PCDH11Y ALKBH8 LAMP5 DKK3 UCMA TOMM70 LRPAP1 CMKLR2 KCNJ5-AS1 ANKRD45 ANKRD30BP2
PTPN5 DGAT2 ABI3BP GPR6 LPAR3 USP25 YPEL1 OBSCN-AS1 PDE10A MAD2L1 SMKR1 NR1I3 SESN3 ARPP21 PDE1B RGS9 WDR44 GLT8D2 LINC02880 KL BCL11B GSTM2 ENTPD3 PRKACB SPEF2
PLPPR3 GABRA5 SAXO2 WNT6 S100A3 ZNF831 AMPD2 PCDH10 PPP1R1B TLE4 IGFBP4 ARMH1 FRAS1 TEX38 ADCY5 KCNN4 GPR160 GNG7 SLMAP PACS1 ADORA2A DPY19L2P4 SLC26A8 NPY5R STRIP2
GUCY1A1 SPMIP6 ZC3H12B GNAL CDH4 SH3RF2 TDRD9 HTR7P1 OVCH1 RANGRF CFAP251 ZFAND5 IFT43 ROPN1B PEX39 PABIR3 MAT1A NDST3 HEY1 CALCRL PRB2 NEBL-AS1 MN1 DLX6 SNRNP27
PJA1 RHPN1-AS1 DIAPH2 NALCN PGAP3 PDE7B LINC01551 SIVA1 ZMYM2 SOWAHA RAMP1 GPR88 BTG3 NCAN BCR EEF1A1P24 FBXO46 SAXO4 ZC3HAV1L KPRP EIF4A1P6 SLC9A7 PPP1R1A ABHD17C ANKRD19P
LRP12 GUCY1B1 GP1BB VAX1 SSBP4 SFN PLCB2 ZMAT1 BMPR1A RHPN1 FAM162A NUDT1 TRIM14 CCDC122 ANKRD20A3P DNAI1 TK1 TTC21A HEBP1 DLG3 SIRAL1 RGS14 CENPK CNTNAP3P2 RIPOR2
LINC00158 ULK1 CCDC88C B3GALT1 HACD2 ZMYND11 ANKRD20A11P PCP4L1 CFAP96 HTR4 NSG2 N4BP2L2 NETO2 PCDHGA1 ADISSP ERICH3 NIFK TMEM94 RWDD3 ZNF883 CFAP47 H4C16 KCTD4 RYR3 SLC12A8
ZNF594 WDR27 NOS1 TAC1 ERICH4 OR5T2 RRP1B PTPDC1 SAYSD1 HS6ST2 SEPTIN11 F12 C6orf118 EPHA10 HTR3A LRRC34 TIGD1 BRWD1 LOC441052 INSYN2A PPP1CB ELAVL1 MYB RBM20 PKIA
C6orf141 HYDIN YJEFN3 INTU PWWP2B ACVR2A PPIL6 C22orf31 SNRPA BAIAP2 PJA2 BMP6 ANO3 RAP1GAP DCHS2 PTH2R TRHR RSPH1 ZDBF2 LRRN3 CHST15 DPY19L2 OTOF SLK UBR5
GSTM2P1 OSBPL11 LMO7 LOC729683 ROPN1 PRR19 CFAP69 TUSC3 BBS2 CENPH MSANTD1 LOC81691 ALB H2BC12 KCTD13 TMEM67 DAW1 SLC32A1 DDX54 TPRX1 TIPE3 ABI2 ZRANB3 LOC389607 PTBP3
CACNG1 FSIP1 NUDT11 RAB40B OPRK1 KRTAP19-2 CAV1 CCDC6 TDRD12 LNP1 MCOLN3 ELP2 CPT1C PDE8B ELFN2 DRC2 TAMM41 YY1P2 EFHC1 ALG9 PCDH8 MTHFD1 SEMA3A TEX9 FAM149A
SHCBP1 DRD3 RASGRP1 SGIP1 LGI1 ACTL8 KCNA4 KANSL1-AS1 CSMD3 CFAP44 EYA2 C8orf48 UBQLN2 LOC646999 SYNDIG1L UAP1L1 HYMAI UBR7 RAD54L NPAS4 COCH RESP18 SFXN4 ZNF511 PACRGL
EMX2OS ELMOD1 RPL38 NRP2 ZNF667 SEL1L2 LINGO3 RSPH4A HECTD2 B3GNT2 RASGRP2 CPO LRRC7 RPL39L TMEM91 C11orf97 ZFR2 RAP2B TEKT2 PCSK1N SULF1 LRRC56 RDH10 KCNIP1 EPHA6
WNT10A C10orf67 GSTM3 ANKRD20A5P DLL3 USP17L8 GSTM1 RYR2 DDX28 TRIM66 SEC22A CCDC77 PHLDB3 FOXP2 NSUN7 CENPVL1 ANKDD1A MCMDC2 TUBGCP3 IGFBP5 LRRC10B KCNIP2 TMEM181 ANKRD20A13P ABCB6
CFAP210 ANKRD20A8P ACVR1C ZNF18 RGS20 ZMYND10 TMEM31 SPRY1 NTSR1 PENK SH2D5 SYTL5 SLC35F1 NOG CASS4 GPR155 WNT10B GEN1 CNMD GPHN ZNRF2P1 COL25A1 USP2 RPS20 GADD45GIP1
THBS1 NAPRT PACRG RIMKLB ANGPTL1 JAKMIP1 KRTDAP TBC1D26 NUP62CL TTC14 ANKRD20A9P CFI ST3GAL5 LDB1 ANKRD26 ARGLU1 EPHA7 FAM161A ZNF516 CD8A LINC00937 TXLNB GPAT2 DGKB ZNF710
KCNAB1 RCN1 PDGFRL MTMR1 PFDN5 E2F5 NAF1 ARHGEF26 HES5 TSPYL5 FABP1 LMAN1L PMEPA1 SMPD3 FAM107A DYNC2LI1 RPS27 FUCA1 TRPC4 LONRF2 PXYLP1 CPNE5 DNAH2 PPP1R7 SSR2
SSR4P1 ACRV1 DCTN1-AS1 EFNB3 WIPF3 SUSD4 MEIG1 PHLDA1 LOC389834 PELI1 TTC33 CCDC191 SFTPD GNB2 ATP2B4 DEPDC4 FLACC1 GRAMD2A ERCC6L2 ARMC2 NBN NEK10 ZMYM3 C5 FOSB
MLF1 LOC100289026 SORBS1 FAM204A ARPC3 ADCY3 ARL6 CDIN1 LACTB CNOT12 PTRHD1 N4BP2 MIR137HG DHRS9 MYH7 HDIP1 LOC145837 KLHL15 TSPYL2 NPY1R PABIR2 ATP10D ERLEC1P1 PLPPR4 ECPAS
WDR54 SCN5A ZNF717 STING1 ANGEL2 PKP2 HSPBP1 YWHAZ TSC22D1 CFAP70 TSPAN16 PCP4 KLHDC1 SHISA7 CHST9 ASCC3 FAM171B TCTN1 NUDT17 DOCK7 CRIPAK PPIL4 SNRPD2P1 AK8 FYB2
IFT81 TMEM238 PAK1IP1 C1orf52 DCLK2 MAGED4B TMEM131L DDX25 IL13RA2 DLX2 CCDC181 CASP7 RXRG PATE2 FLJ40288 OPN4 SLC25A30 FRG1 ACTR5 G2E3 SEM1 TNIK APOC2 ROR2 FSTL4
MINDY4 SLC22A17 PLK2 TDRP ME3 MMAA KLHL13 ZNF804A R3HDM4 APLF VRK1 FBXO3 NCDN PODN MAN1A2 RNPC3 IL17RA LRCH2 TTC23L NRN1L MED9 CASC2 RPRM MMD2 ODAD4
DUT CFAP97 HTR2C GPR149 SURF1 SOX11 GABRB1 RIN1 PPM1M RPS6KA6 ABHD1 PCMTD2 ELAPOR1 P2RY1 ALDH1A2 STK17A GAD2 CDCA7 PPIL1 MYCL NUCKS1 ST8SIA3 PCDHB8 RNF217 RAB40A
ASB12 LOC392145 TRPS1 TPT1P9 IRX6 CA12 CCPG1 ZFP37 SPATA1 SPESP1 PRB1 CCDC102B ATP8A1 LMO3 PLPPR5 NIPSNAP3B EGLN1 TRIQK DDX10P2 SOX9 ERMAP SCN3A GAD1 PTGIS NEXMIF
ASF1A FAM25A LOH12CR2 KLB RPLP1 PHF14 DENND2C PIGB RYBP FAM194C LOC399815 DNAH6 KLRA1P PTPN7 CXADR SPATA4 DTWD1 FKBP1A SULF2 MAPK1 GALNTL6 NDUFAF8 GULP1 CCN4 LRRIQ1
FAM117B FAM90A1 GABRA4 RALGPS2 SPINK9 SLC38A6 CLDN14 SEC23IP CYP2D6 B3GALT5-AS1 PLBD1 ZSWIM6 XPNPEP1 NSUN3 KIF24 TDRD5 OMD CUL4B KREMEN1 FERMT3 RPL31P11 MCTP2 BRI3 SERTAD4 HSPBAP1
TAF7L ZXDA ADGRB1 ANKRD20A12P DBF4 GPD2 INTS3 MGC45800 ECI2 MGAT4C SORCS3 RBM12B RIIAD1 LOC100128979 INHBA STON2 HES4 ZNF91 IL17A SUCO PDCD1 PPFIA2 MRC1 SFRP2 ZSCAN18
ZFP69 EML1 TOB1 CARHSP1 MAMLD1 PASK FOXO1 CDR2 MATR3 CRELD2 ERLIN1 NFE2 LOC644450 DAP FLJ44635 LZTS1 PABPC1 MZT1 FAT3 MORN5 THUMPD1 IGSF5 LIMD2 PCDHB16 TSHZ1
RPS19 FZD4 LINC01547 PLEKHF2 SH2D4A RASD2

Low expression (768):
COL4A4, LITATS1, RDH16, ACOT9, ABCA9, RCCD1, MLPH, REEP4, MSANTD4, EFCC1, TOM1, PLA2R1, LOC100268168, FKBP4, STARD5, LAG3, PTGER4P2-CDK2AP2P2, C2CD4D, SLC35F6, UBA1, DPP9, PRH2, LINC03042, SPAG4, TONSL,
MPO, ZBTB8OSP1, STAT3, NUCB1, TMEM132C, MAP1LC3BP1, CD70, FBLN7, GALNT12, COPA, PABPC4L, LOC100128361, CBARP, RAB1B, POU2F3, PDP2, HCAR2, GATC, NT5C1A, NSUN4, PAPPA, SEC61A2, PIP5KL1, CBX8, LOC401010,
NARS1, GRP, FAM241A, COLEC11, SPHK2, BTNL9, NIT1, CYGB, KCTD11, USHBP1, MAGIX, RNF113B, CYP2U1, JMJD1C-AS1, DEPP1, RAB3D, ESYT1, P2RX6, RDH13, ATPAF2, HSPB6, KCTD9P6, MGC72080, GLYATL1, SEPTIN9,
ADCY4, VPS8, SMIM3, RBP2, LCN1, SLC22A14, HNF4A, DSTNP3, INO80E, AQP11, RASIP1, TPM4, PRSS57, FCN3, FITM2, LOC388849, LOC149351, SLC7A6, ASTN2, RAB4A, RNF170, TMEM45B, TRAK1, EML2, TFAP2C,
TMEM14C, SACK1E, SLC29A4P1, ZNF565, SLC12A9, SSU72P1, CBLN3, CYB5A, KLF11, TNR, TPGS2, PIGM, C22orf46P, LYPLA1, HR, PTGER1, SYT15, ARMC5, OR2T4, FAM131C, EPHB3, GFM1, SLC38A5, CRYBG1, SPHAR,
CCM2L, UBE2E1, TBKBP1, RET, LRFN1, LCN8, ELMO3, DPYSL2, MAPK8, SLC16A13, APOL4, DCPS, SLC39A5, ACTL9, TNPO1, CABP2, CRYBA2, ILK, ZDHHC3, ST3GAL4, BACH1, CNTFR, SPATA31C1, SPIB, KRT39,
PAIP2, MFHAS1, MSTO1, WDR62, KRTAP6-3, LLGL2, UBE2D3, NKG7, OVOL3, SNX20, DSCR4, WASHC5, TRADD, PGAP4, G6PD, LIMK1, KPNA6, CPEB1, MYO19, IDI2, FLT3, LRRC45, ALAD, KCTD9, UBE2F,
CDKN1B, EHD4, COA4, ADGRA2, LINC00294, CCDC61, GAREM1, FGF8, EPDR1, PKP3, LALBA, ACSM2B, CTBP2P5, ITIH5, HMGB3P24, APH1A, ZNF160, TGOLN2, ZFP64, SNX24, DNM3, ATXN2, RARS2, KCNK9, SMPDL3A,
ORMDL2, CRBN, EVI5, PPP1R18, SLC7A5, LOC100129831, SLC4A8, CHIT1, ST3GAL6, SRPRA, KIF26B, KREMEN2, NGLY1, GAPDH, SLC35C1, ENTREP3, RAB3GAP2, C8orf76, TINF2, TMEM184B, KDM7A-DT, CAPN5, MICALL2, SPATS2L, RBP5,
IGDCC3, MAPK8IP3, ZNF319, LYNX1, MAP3K11, SMPD1, MAP1LC3B, CCDC187, TNFRSF4, UBIAD1, IDI1, LLGL1, QRICH2, APC2, TIE1, GTF2H3, RNF168, ITPRIPL1, MTSS2, RIT2, HFE, STPG1, RAB30, ELOVL6, TFR2,
SPDYE1, GPR107, SLC39A7, FSD2, SETD7, SLC46A2, RAMP3, CRYBB2P1, GLYATL2, TNNI2, RIOK3, COPZ2, PRR13, IKBKG, AHNAK2, SMIM13, MIDN, GTPBP10, PALM3, OAZ3, TTTY4B, DIXDC1, HBB, QPCTL, RBPJP6,
CMTR1, RHOF, RAB37, AP1M2, HIF1AN, NUP62, AFAP1L1, SLC10A3, LOC402644, ZNF35, VMAC, NCK2, SLFNL1, PEPD, RETREG3, LOC392352, CTSG, PEX6, IFITM10, STK39, EIF3G, CEP63, MAP4, COPS5, TRIM65,
FXYD2, DPEP1, SLC35A4, TNFRSF21, CS, C1QTNF12, PLAC8, GEMIN7, PLEKHH3, SPDYE3, CNPY4, VSTM5, STARD4, FKBP7, CPT2, GUCD1, GRAP, STAT2, SLURP1, ST14, GSTA1, PTPRU, CRMA, SCLY, DNAJC4,
HOOK3, TSPAN17, GBP1, SSH3, HBM, GZMB, LINC00619, ANKRD34C, VGLL2, CSHL1, TNPO3, ITGA11, NOL3, INCENP, CAPNS2, LDLR, LOC100130700, C11orf86, TMEM192, JMJD6, MKRN2, LINC02694, PRR4, STRADA, URB2,
SLC9D1, SGCA, PGCKA1, CA4, RBPMS2, TMEM198B, YIPF2, B4GALNT3, NPLOC4, ELAVL3, ENTPD5, NKD1, CARD17P, RGP1, MED8, PGF, MADCAM1, DDX19A, EEA1, PIP4P2, PSMC1P4, SLC43A2, USP6NL, JMJD4, ORM1,
EPN3, FMNL3, ALDOC, ANKRD9, LAPTM4B, TRAPPC3, URM1, PDLIM2, PTH1R, RASSF4, SLC5A6, PAG1, GOLGA2P11, LOC283683, MED28, OR2T5, PPCDC, ERICH1, NKX2-6, GLIDR, ARPC3P3, GPR161, CKAP4, CHRNA6, IGSF23,
UNC5B, BPIFB2, TIMELESS, SRP68, DHX8, NHLRC4, EXOC8, SHMT2, ABCD2, HOXD3, CRCP, RNF214, PLEKHA8, SPDEF, HYAL3, PCK2, KBTBD2, GPR4, RDH11, SPRR3, GCAT, STAM, PVALB, SLC2A6, INTS5,
GLIS3-AS1, SHPK, ASL, TMEM139, NFIC, IARS2, COX15, ACP2, NUP155, UCK2, DOCK9, SERPINB2, DNAAF2, GPR173, LMF2, SKIC3, SLC36A2, HAPLN4, CHD6, FZD9, LIN52, HTRA2, SEMA7A, MED18, BDKRB1,
RPL13P5, CEP104, ZNF490, SCGB2B2, PHF23, EEF2, TGM2, UBD, CHMP6, NEFH, CLDN18, FUNDC2, CCDC68, MEGF9, LOC728739, MTRF1L, USP27X-DT, HMGB3P30, SLC38A12, LOC729603, SMCR8, OR1S1, PRDX1, DMAC2, ABHD14B,
CXCL5, PRLH, SLC19A4P, SULT2B1, VPS9D1, KRT33B, RAB35, GRAMD1A, INSIG1, NSFL1C, RMC1, UPRT, PIAS4, KLHL30, ZNF257, CDC42, MTMR8, RPL23AP7, LINC01521, TRMT61B, AP1M1, KCNJ15, LOC341378, VAX2, LOC644172,
SPPL2A, CYAT1, LTN1, CASP12, PODXL2, BEAN1, TMED3, SLC25A15, TRAF1, TDP2, ZNF230, DAG1, KCNK6, TESK2, ZNF562, EIF5B, MAPKAPK2, LMX1A, SERINC3, SMTNL2, SUPT20HL1, MPZ, ZSCAN16, ZNF566, SLC20A1,
CLCN7, BTN3A1, PRAP1, CALHM1, GPD1, ZC3H12D, CYP4F2, KCNK10, PPIAP26, DPP3, WIPI1, EIF2B2, ZNF641, ZC3H8, KCNA2, DAPK3, TIRAP, C1QTNF1, RNLS, SLX1A, GSK3B, CCDC184, LMTK1, TMLHE, HSPA8,
TMEM230, ZXDB, ZNF385A, ACER2, NF1, PRUNE2, ZNF252P, PSMC2, CTNS, POFUT4, WFDC5, LOC645181, LOC643997, TIGAR, SPECC1L, CEP85, GALNT9, TM4SF18, PCYT2, PIGV, CLCNKA, FCHSD1, ASB13, MED11, GAN,
C8orf58, CARD19, TENT5B, H4C2, EBLN2, HM13, MMP19, LINC00997, OGFOD3, MGC16025, OR1F1, CTSE, KDM6B, ITGAL, ARHGEF16, C9orf43, CD3E, SNED1, MIS12, SDR16C5, TMEM229B, SCRT1, MYO7A, GDF5, SMG5,
SEC22C, RGS3, TMEM266, GNG13, TINAG, MED25, LILRB5, TTC23, ARHGEF11, MYH7B, OBP2B, MINDY1, MOGS, P2RX6P, TAF5L, BICD1, ENO3, FNDC11, INPP5B, NOD1, CLASP1, TSEN15, LOC441228, MCM2, FEV,
DHX37, GOSR2, DDHD1, METTL21A, CDADC1, KAZALD1, PLCD3, KRT18P65, NQO2, CEP85L, TMEM214, SPAG9, METTL2B, ARL4C, ZBTB4, ISOC2, GRIA4, ALOX15, ANGPTL2, DYNLL2, ABHD11, DNAJC14, GSDMD, TMEM60, IRAK1,
DNAAF3, CKM, DERL3, CBLC, PCBP4, SAP30, TMEM204, OR5A2, MRPL46, TMEM14EP, CXXC5, COLGALT2, GARRE1, NOTCH4, FOXN3, PGAM1P5, PAICS, CRYBB2, TMEM169, ONECUT1, ALDH3A1, SLC29A4, MRGPRF, SPRING1, SLC13A2,
S1PR4, MYL11, SLC6A4, KCTD20, CORO1B, OR2L2, CCR10, IL7R, PCDH12, PRR3, TTC39B, CXCR1, REEP2, NUTM2E, SAP18, OR7G2, ZC3H3, NPBWR2, PMS2P9, FLOT1, TP53AIP1, PCCB, AMOTL2, ZFPL1, HAPLN3,
JRK, TUBAP2, HAS1, SDHC, FBXL8, CEACAM1, ROBO4, LRRC28, PIK3CD, EHD2, ALDH1B1, LOC642661, TMEM184C, MMP23A, CCDC158, SLCO4A1, HBG2, S100A7, ANKRD65, SAMM50, FECH, CNIH1, DELE1, CEACAM20, ISX,
ZNF687, TCP1P3, TCEAL6, CYP2C18, ALPL, PLEKHG2, DEPTOR, P4HB, GLRX, RORA, F10, MYL12A, OR8J1, C3orf18, CHST8, MAP4K2, ST6GALNAC1, ESAM, EPB41L4A-AS2, HAUS2, MRPL21, SMUG1, LAMA2, SUPT4H1, CCDC185,
CD99L2, PLD2, FADS6, AFF2, MED4, AHSA1, NXPH3, TTC16, PGAM1, SLC7A1, PLCG1, UCK1, PDCD6IP, HIC1, PFKL, CIB2, RBBP8NL, VMA12
